Transcription factor: ZFP57 (ZFP57 zinc finger protein)
Species: Homo sapiens
Database: ChEA3 tissue library, colon
Content: genes co-expressed with the factor in samples of this tissue

Co-expressed genes (300):
EIF5AL1, AC016772.4, RP11-761N21.2, AC064836.3, RP11-809H16.3, CYP2G2P, MRPS18BP2, RP11-665E10.5, BPIFA3, GEMIN2P2, RP11-104D21.2, RP11-468O2.1, TRIM51FP, RP3-399J4.4, MGAT4D, AC016717.1, RP11-90K18.1, AC009091.1, ZNF705B, BNIP3P23, CH17-13I23.1, RP11-546M4.1, BNIP3P15, RP4-635A23.3, RP11-111F5.6,
TMEM52B, ANKRD20A10P, RP11-3K24.2, RP11-289E15.1, PRELID3BP8, RPSAP67, RP11-129B9.2, RP11-200A13.1, SPMIP2, PRAMEF14, SAMD7, LEUTX, GOLGA8DP, TRIM60P18, CUZD1, AGGF1P10, RP11-883G10.1, SCB-64M4.1, RP11-325K19.3, RP3-412A9.12, ALDH3A1, RP11-312A15.3, PAICSP3, RPL21P71, RP11-361M4.1,
OR1J1, DPPA3P2, CTB-95D12.1, RP11-588F10.1, DMRTA2, RP11-84O12.3, RPL23AP80, CHRNB3, RPS3AP2, SYT6, CTD-3233P19.8, RP3-522P13.2, ICE2P1, TRAV7, RP11-697E2.9, RP11-140C5.3, TUBB8P2, OR5H7P, OR8J1, RPSAP22, APOOP2, SPATA31D5P, CTD-2183H9.3, C1orf141, NANOGNBP2,
DPPA2P2, TMEM202, NEK4P3, RP11-30P6.1, OR8H2, RP3-419C19.3, RP11-555K12.1, COPS8P3, OR4A16, RP11-536C10.13, GTF3AP6, RP11-14J7.7, MTND1P2, TRIM49D1, AC112220.2, RPS12P10, CHCHD2P5, MTND1P26, RP11-15D14.2, GCSHP2, SLC20A1P2, FTLP18, RP11-428I12.1, RP11-326A19.2, OR6R1P,
OR9I3P, RP11-44N17.2, RP1-274L7.3, OR4C48P, RP1-72A23.1, GSG1L2, RPSAP35, CTC-280C13.1, PABPC1P9, IFNA6, RP11-548K12.4, OR2B3, RP11-162I7.2, ZNF502, RP11-317G22.2, FDPSP5, ANKRD62P1, OR5T1, RP11-163O19.11, AC027612.3, RP11-95P2.4, BUD31P1, TAS2R16, RP11-696L21.2, RP11-313I2.7,
RP11-1059L18.1, RP5-1092L12.2, CUL1P1, RP11-967K21.2, RP11-59K5.1, RP11-203I16.7, GMCL2, RP3-378P9.2, VENTXP7, RP11-9G10.1, RP1-154J13.2, CTC-311G1.2, HNRNPA1P22, RP11-542E6.3, GJE1, IFNWP5, PSMB7P1, OR2D2, OR2U2P, NIFKP1, IGKV2D-19, RP11-56P9.11, RP11-360K13.2, FCF1P6, HMGB1P25,
RPL21P43, SPATA31A1, AC000077.2, CHCT1, ELOCP3, MTND2P15, OR5G1P, RP3-474G15.1, RP11-737F10.1, RP11-747E23.1, DEFB106B, RP11-405F3.2, AC008746.10, GLYATL1B, GRPEL2P1, RP11-744J10.2, RP11-626I20.2, RP11-360A9.3, ACTR6P1, ETF1P3, MTND2P26, OR51A3P, RP11-286H14.2, MTND4P8, CTC-457E21.4,
TRIAP1P1, DUTP8, DYDC2, CNN2P2, GYG1P2, MTND1P18, RP11-204M4.1, POU5F1P7, RP11-18O15.1, GPR148, OR4D6, POU5F1P6, EEF1A1P40, OR10Q2P, RP11-185O21.1, ZNF840P, RP11-386B1.1, MRPS17P3, OR5AN2P, RP11-429P7.1, NARS1P2, HMGB1P19, RP11-218D6.3, OR6Y1, RP4-725K1.1,
RP11-39H3.1, LALBA, VN1R64P, RP11-318G8.2, SPZ1, PIEZO1P2, RP11-189G24.2, HIGD1AP2, RP11-556O9.4, RPSAP73, RP11-167P22.5, AC104304.4, DUX4L35, VRTN, OOSP1P2, RP11-402G3.4, RPL34P3, RP11-383F6.1, OR4K12P, AC019178.3, RP11-597K23.1, RP11-255M6.1, GTF3AP1, CTD-2117L12.3, AP000936.5,
CYCSP26, OR2U1P, NDUFA5P1, PRYP1, TMPRSS13, RP11-98E6.1, RP11-151H2.1, BMPR1B, OR10AK1P, CRIPTOP4, CTD-2119L1.1, TRIM48, NUP210P2, ARL2BPP7, MRPS21P6, TBX6, RP11-35D5.4, RP11-390F10.3, RP11-200A13.3, RP11-468N14.12, TRAV39, KATNBL1P1, RP11-580P21.1, RPL7AP69, PRAMEF35P,
RP11-118B18.3, CLNS1AP1, FRG2DP, H2BW1, PSMA6P3, AANAT, CYP4Z1, NEK2P2, AC023128.2, GTF2IP22, RPL21P54, HNRNPA3P14, RP11-215I16.1, DMP1, KRT8P27, AC009313.2, DDX10P1, RP11-795A2.3, RP11-545E8.1, HSPE1P14, RPL17P35, OR4A46P, AP000648.3, C10orf67, FAM90A28P,
SLFN14, PIGPP4, FRG2FP, RPSAP23, RP11-843B15.1, GKN3P, RPS28P8, KLF4P1, OR10T1P, SYCN, AC005758.1, AC005722.4, RP11-776K3.1, UQCRBP3, RP5-878I13.2, MRE11P1, OR4A12P, PRAMEF10, RP11-51C14.1, SIGLEC31P, FAT1P1, HSPA8P20, RP11-179G8.1, OR5F1, RP11-72M10.7
